EFNA1 (Homo sapiens): relations recorded in MSigDB transcription factor motif sets

EFNA1 has its expression controlled by BACH2; BPTF; ELF2; FOXA1; FOXF2; FOXJ1; FOXM1; FOXO3; FOXO4; HNF1A; JUN; LEF1; MAZ; MYOD1; NR3C1; REPIN1; RFX1; SOX9; SPI1; SRY; TCF12; TCF3; TFAP4; UBP1; VSX1.
EFNA1 has its expression controlled by ZEB1.